Signature: Sarcoma_Linn03_50genes
Species: Homo sapiens
Database: GeneSigDB
Description: Table 2. First 50 Genes with Highest Differential Expression in DFSP According to SAM Analysis
Tissue: Sarcoma
Study organism: Human
Platform: Custom cDNA Array
Source paper: PMID 14633610, Table21

Genes (43):
- RNFT1 (ring finger protein, transmembrane 1)
- FZD7 (frizzled class receptor 7)
- PTGFRN (prostaglandin F2 receptor inhibitor)
- PDE10A (phosphodiesterase 10A)
- SPAG9 (sperm associated antigen 9)
- SEPTIN6 (septin 6)
- COMT (catechol-O-methyltransferase)
- CRACD (capping protein inhibiting regulator of actin dynamics)
- DCLK1 (doublecortin like kinase 1)
- FAM20A (FAM20A golgi associated secretory pathway pseudokinase)
- TBX15 (T-box transcription factor 15)
- SEMA5A (semaphorin 5A)
- EGR2 (early growth response 2)
- KLF5 (KLF transcription factor 5)
- MEOX1 (mesenchyme homeobox 1)
- SPRY2 (sprouty RTK signaling antagonist 2)
- ABCA9 (ATP binding cassette subfamily A member 9)
- PDGFB (platelet derived growth factor subunit B)
- DTX4 (deltex E3 ubiquitin ligase 4)
- PHLDB1 (pleckstrin homology like domain family B member 1)
- CDC42EP4 (CDC42 effector protein 4)
- TTYH2 (tweety family member 2)
- SPRED1 (sprouty related EVH1 domain containing 1)
- ABCA6 (ATP binding cassette subfamily A member 6)
- LFNG (LFNG O-fucosylpeptide 3-beta-N-acetylglucosaminyltransferase)
- BDH2 (3-hydroxybutyrate dehydrogenase 2)
- NRXN3 (neurexin 3)
- PLA2R1 (phospholipase A2 receptor 1)
- APOD (apolipoprotein D)
- IL11RA (interleukin 11 receptor subunit alpha)
- OMD (osteomodulin)
- LZTS1 (leucine zipper tumor suppressor 1)
- ACVRL1 (activin A receptor like type 1)
- PCDH18 (protocadherin 18)
- CHRFAM7A (CHRNA7 (exons 5-10) and FAM7A (exons A-E) fusion)
- PDGFD (platelet derived growth factor D)
- MTURN (maturin, neural progenitor differentiation regulator homolog)
- CDH11 (cadherin 11)
- PLG (plasminogen)
- SVEP1 (sushi, von Willebrand factor type A, EGF and pentraxin domain containing 1)
- PPM1E (protein phosphatase, Mg2+/Mn2+ dependent 1E)
- DACT1 (dishevelled binding antagonist of beta catenin 1)
- GPM6B (glycoprotein M6B)
